GO term: structural constituent of nuclear lamina
Species: Rattus norvegicus
Database: Gene Ontology annotations
Description: The action of a molecule that contributes to the structural integrity of nuclear lamina.
Identifier: GO:0160123
Parent terms: is a structural molecule activity
Aspect: molecular function
Evidence codes: ISO sequence orthology; ISS sequence or structural similarity

Genes annotated directly (2):
- Lmnb1 (lamin B1): enables, ISO
- Lmna (lamin A/C): enables, ISS; ISO
